# GOBP_SYNAPTIC_VESICLE_ENDOSOMAL_PROCESSING

Organism: Mus musculus
Source: MSigDB 2026.2.Mm, GO biological process

synaptic vesicle endosomal processing

Members (19):
Ctsd, Itsn1, Btbd8, Itsn2, Rab7, Stx7, Stx12, Myo5b, Ap1s2, Vamp4, Rab11a, Bcl2l1, Bloc1s6, Gripap1, Ap1g1, Vti1a, Dnm1l, Ap3d1, Stx6

Exact source: GO:0099532
